# triglyceride biosynthetic process

Organism: Homo sapiens
Source: Harmonizome dataset GO Biological Process Annotations 2023
Set type: biological process
Association: gene-biological process associations from curated gene annotations
Measurement: association by literature curation

The chemical reactions and pathways resulting in the formation of a triglyceride, any triester of glycerol. (Gene Ontology, GO_0019432)

Genes (18):
AGMO, DGAT1, DGAT2, GCK, GPAM, GPAT2, GPAT3, GPAT4, LPGAT1, LPIN1, LPIN2, LPIN3, MOGAT1, MOGAT2, MOGAT3, PCK1, PCK2, PNPLA3

Link: http://amigo.geneontology.org/amigo/term/GO_0019432
